Disopyramide
Homo sapiens, Harmonizome dataset DrugBank Drug Targets

A monocarboxylic acid amide that is butanamide substituted by a diisopropylamino group at position 4, a phenyl group at position 2 and a pyridin-2-yl group at position 2. It is used as a anti-arrhythmia drug. (Chemical Entities of Biological Interest Ontology, CHEBI_4657)

Link: http://www.drugbank.ca/drugs/DB00280
Set type: drug
Association: protein-drug associations by manual literature curation
Measurement: association by literature curation

Genes (10):
CHRM1 CHRM2 CHRM3 CYP3A4 KCND2 KCND3 ORM1 SCN5A SLC22A1 SLC22A2
